Organism: Sus scrofa
Source: miEAA, miRBase Cluster precursor

microRNAs (2):
ssc-mir-181b-2, ssc-mir-181a-2

microRNA set: chr1 299322152 299324099
